Organism: Bos taurus
Source: Gene Ontology annotations
Aspect: biological process
Evidence codes: IBA biological aspect of ancestor; IEA electronic annotation

Genes annotated directly (4):
- ARB2A (ARB2 cotranscriptional regulator A): involved in, IBA
- ARB2B (ARB2 cotranscriptional regulator A): involved in, IBA
- DNMT3A (DNA methyltransferase 3 alpha): involved in, IEA
- ZNFX1 (zinc finger NFX1-type containing 1): involved in, IBA

Further genes annotated to more specific terms (10):
- C18H19orf84 (chromosome 18 C19orf84 homolog)
- DDX4 (DEAD-box helicase 4)
- DNMT3L (DNA methyltransferase 3 like)
- FKBP6 (FKBP prolyl isomerase family member 6 (inactive))
- PIWIL1 (piwi like RNA-mediated gene silencing 1)
- PIWIL2 (piwi like RNA-mediated gene silencing 2)
- SPOCD1 (SPOC domain containing 1)
- TDRD3 (tudor domain containing 3)
- TDRD5 (tudor domain containing 5)
- TDRD9 (tudor domain containing 9)

GO term: regulatory ncRNA-mediated heterochromatin formation
A heterochromatin formation-based gene silencing process mediated by a regulatory non-coding RNA molecule that occur before the beginning of trancription.
Identifier: GO:0031048
Synonyms: ncRNA-mediated heterochromatin formation; RNA interference-like chromatin silencing; RNA-dependent heterochromatin formation; RNA-mediated chromatin silencing; RNA-mediated transcriptional silencing; RNAi-directed chromatin silencing
Parent terms: is a regulatory ncRNA-mediated gene silencing; is a heterochromatin formation
Child terms with annotated genes: piRNA-mediated heterochromatin formation (10); siRNA-mediated heterochromatin formation (1)
